# Swr1 complex (GO:0000812)

Organism: Saccharomyces cerevisiae
Source: YeastEnrichr library GO Cellular Component 2018
Set type: genes annotated to a Gene Ontology cellular component

Genes (14):
- VPS72 (Vps72p)
- SWC7 (Swc7p)
- SWC4 (Swc4p)
- ARP4 (Arp4p)
- ACT1 (actin)
- RVB1 (RuvB family ATP-dependent DNA helicase pontin)
- SWR1 (chromatin-remodeling protein SWR1)
- SWC3 (Swc3p)
- VPS71 (Vps71p)
- YAF9 (YEATS domain-containing protein YAF9)
- BDF1 (chromatin-binding protein BDF1)
- SWC5 (Swc5p)
- RVB2 (RuvB family ATP-dependent DNA helicase reptin)
- ARP6 (Arp6p)
